Organism: Homo sapiens
Source: DisGeNET, all sources
Class: Disease or Syndrome

Score below 0.1, mostly text-mined (29):
GTF2H2, IFI44, WDR77, H3P33, RGR, CRP, CYBB, IL2, IL10, ANK1, DECR1, HSPD1, IFNG, IL1B, IL4, IL6, CXCL8, MSMB, MST1, NOS2, TF, TNF, CILK1, FSCN2, MAP3K20,
ANKH, ZC3HAV1, TMPRSS13, LMLN

Disease: Human anaplasmosis due to Anaplasma phagocytophilum
UMLS: C0483368
